# JMJD1C

Organism: Homo sapiens
Source: miEAA, TransmiR Transcription factors precursor

microRNAs (279):
hsa-let-7c, hsa-mir-10392, hsa-mir-10396a, hsa-mir-10397, hsa-mir-10398, hsa-mir-107, hsa-mir-11401, hsa-mir-1200, hsa-mir-1207, hsa-mir-12119, hsa-mir-12135, hsa-mir-1229, hsa-mir-1234, hsa-mir-1237, hsa-mir-125b-2, hsa-mir-126, hsa-mir-1284, hsa-mir-1287, hsa-mir-1288, hsa-mir-1290, hsa-mir-1292, hsa-mir-1302-10, hsa-mir-1302-11, hsa-mir-1302-2, hsa-mir-1302-3,
hsa-mir-1302-8, hsa-mir-140, hsa-mir-141, hsa-mir-145, hsa-mir-1469, hsa-mir-146a, hsa-mir-146b, hsa-mir-148a, hsa-mir-150, hsa-mir-151a, hsa-mir-153-1, hsa-mir-1537, hsa-mir-1539, hsa-mir-181c, hsa-mir-181d, hsa-mir-1908, hsa-mir-191, hsa-mir-1914, hsa-mir-1915, hsa-mir-1972-1, hsa-mir-1972-2, hsa-mir-1976, hsa-mir-198, hsa-mir-199b, hsa-mir-200c,
hsa-mir-21, hsa-mir-217, hsa-mir-22, hsa-mir-223, hsa-mir-2278, hsa-mir-23a, hsa-mir-24-2, hsa-mir-26b, hsa-mir-27a, hsa-mir-2861, hsa-mir-296, hsa-mir-298, hsa-mir-29b-2, hsa-mir-29c, hsa-mir-302a, hsa-mir-302b, hsa-mir-302c, hsa-mir-302d, hsa-mir-3115, hsa-mir-3124, hsa-mir-3128, hsa-mir-3134, hsa-mir-3142, hsa-mir-3146, hsa-mir-3151,
hsa-mir-3154, hsa-mir-3155a, hsa-mir-3157, hsa-mir-3186, hsa-mir-3190, hsa-mir-3191, hsa-mir-3193, hsa-mir-3202-1, hsa-mir-3202-2, hsa-mir-320e, hsa-mir-339, hsa-mir-33b, hsa-mir-342, hsa-mir-3611, hsa-mir-3648-2, hsa-mir-367, hsa-mir-3675, hsa-mir-3692, hsa-mir-378a, hsa-mir-3908, hsa-mir-3922, hsa-mir-3925, hsa-mir-3926-1, hsa-mir-3945, hsa-mir-3960,
hsa-mir-422a, hsa-mir-423, hsa-mir-425, hsa-mir-4260, hsa-mir-4263, hsa-mir-4270, hsa-mir-4285, hsa-mir-4296, hsa-mir-4312, hsa-mir-4315-2, hsa-mir-4316, hsa-mir-4420, hsa-mir-4422, hsa-mir-4425, hsa-mir-4437, hsa-mir-4442, hsa-mir-4448, hsa-mir-4451, hsa-mir-4457, hsa-mir-4469, hsa-mir-4485, hsa-mir-4489, hsa-mir-4496, hsa-mir-4504, hsa-mir-4506,
hsa-mir-450a-1, hsa-mir-450a-2, hsa-mir-450b, hsa-mir-4512, hsa-mir-4513, hsa-mir-4518, hsa-mir-4519, hsa-mir-4526, hsa-mir-4645, hsa-mir-4646, hsa-mir-4648, hsa-mir-4651, hsa-mir-4654, hsa-mir-4655, hsa-mir-4670, hsa-mir-4673, hsa-mir-4674, hsa-mir-4688, hsa-mir-4691, hsa-mir-4695, hsa-mir-4706, hsa-mir-4714, hsa-mir-4727, hsa-mir-4729, hsa-mir-4736,
hsa-mir-4738, hsa-mir-4744, hsa-mir-4747, hsa-mir-4750, hsa-mir-4772, hsa-mir-4777, hsa-mir-486-1, hsa-mir-5001, hsa-mir-5003, hsa-mir-5009, hsa-mir-5010, hsa-mir-5087, hsa-mir-5088, hsa-mir-5091, hsa-mir-5093, hsa-mir-5094, hsa-mir-5189, hsa-mir-5190, hsa-mir-5191, hsa-mir-5193, hsa-mir-5194, hsa-mir-5196, hsa-mir-542, hsa-mir-548at, hsa-mir-548c,
hsa-mir-548h-2, hsa-mir-548h-3, hsa-mir-548p, hsa-mir-548s, hsa-mir-548z, hsa-mir-550a-1, hsa-mir-550b-1, hsa-mir-5571, hsa-mir-5584, hsa-mir-5682, hsa-mir-5696, hsa-mir-5697, hsa-mir-5698, hsa-mir-5702, hsa-mir-5787, hsa-mir-606, hsa-mir-607, hsa-mir-6070, hsa-mir-6076, hsa-mir-6079, hsa-mir-6080, hsa-mir-609, hsa-mir-612, hsa-mir-6125, hsa-mir-615,
hsa-mir-616, hsa-mir-617, hsa-mir-618, hsa-mir-619, hsa-mir-628, hsa-mir-629, hsa-mir-647, hsa-mir-648, hsa-mir-6512, hsa-mir-6515, hsa-mir-6516, hsa-mir-661, hsa-mir-664a, hsa-mir-6716, hsa-mir-6718, hsa-mir-6722, hsa-mir-6728, hsa-mir-6730, hsa-mir-6731, hsa-mir-6732, hsa-mir-6734, hsa-mir-6746, hsa-mir-6751, hsa-mir-6755, hsa-mir-6756,
hsa-mir-6758, hsa-mir-6763, hsa-mir-6766, hsa-mir-6769b, hsa-mir-6771, hsa-mir-6776, hsa-mir-6777, hsa-mir-6782, hsa-mir-6785, hsa-mir-6800, hsa-mir-6802, hsa-mir-6803, hsa-mir-6804, hsa-mir-6813, hsa-mir-6816, hsa-mir-6822, hsa-mir-6823, hsa-mir-6825, hsa-mir-6830, hsa-mir-6832, hsa-mir-6844, hsa-mir-6847, hsa-mir-6849, hsa-mir-6853, hsa-mir-6859-1,
hsa-mir-6859-3, hsa-mir-6863, hsa-mir-6864, hsa-mir-6865, hsa-mir-6869, hsa-mir-6871, hsa-mir-6874, hsa-mir-6875, hsa-mir-6876, hsa-mir-6878, hsa-mir-6880, hsa-mir-6881, hsa-mir-6882, hsa-mir-7-2, hsa-mir-708, hsa-mir-7113, hsa-mir-7155, hsa-mir-759, hsa-mir-762, hsa-mir-7847, hsa-mir-7848, hsa-mir-7850, hsa-mir-7973-2, hsa-mir-7976, hsa-mir-8057,
hsa-mir-8074, hsa-mir-9-3, hsa-mir-939, hsa-mir-99a
